Cell type: B cell, Soft tissue
Species: Homo sapiens
Database: CellMarker 2.0
Cell Ontology: CL:0000236
Papers: B cells are associated with survival and immunotherapy response in sarcoma. Nature 2020 (PMID 31942077)
Tissue: Soft tissue
Condition: normal

Marker genes (9):
- CD19 (CD19 molecule): experiment (PMID 31942077)
- FCRL2 (Fc receptor like 2): experiment (PMID 31942077)
- CD79A (CD79a molecule): experiment (PMID 31942077)
- CD22 (CD22 molecule): experiment (PMID 31942077)
- PAX5 (paired box 5): experiment (PMID 31942077)
- IGKC (immunoglobulin kappa constant): experiment (PMID 31942077)
- BANK1 (B cell scaffold protein with ankyrin repeats 1): experiment (PMID 31942077)
- MS4A1 (membrane spanning 4-domains A1): experiment (PMID 31942077)
- CR2 (complement C3d receptor 2): experiment (PMID 31942077)
